GO term: protein depolymerization
Species: Mus musculus
Database: Gene Ontology annotations
Description: The process in which protein polymers, compounds composed of a large number of component monomers, are broken down. Depolymerization occurs by the successive removal of monomers from an existing poly- or oligomeric protein.
Identifier: GO:0051261
Synonyms: protein polymer breakdown; protein polymer catabolic process; protein polymer catabolism; protein polymer degradation
Parent terms: is a protein-containing complex disassembly
Child terms with annotated genes: microtubule depolymerization (22); actin filament depolymerization (13)
Aspect: biological process
Evidence codes: IEA electronic annotation; ISO sequence orthology

Genes annotated directly (1):
- Vps4b (vacuolar protein sorting 4B): involved in, IEA; ISO

Further genes annotated to more specific terms (35):
Aqp2 Arhgef1 Ccn2 Ccsap Cfl1 Cfl2 Dstn Gsn Htt Katnb1 Kif18a Kif18b Kif19a Kif24 Kif2b Kif2c Mical1 Mical2 Mical3 Nckap5 Nckap5l Nedd1 Ppp1r9b Rhoa Sgk1
Smn1 Stmn1 Stmn2 Stmn3 Stmn4 Stmnd1 Twf1 Twf2 Vil1 Wdr1
